# developmental and epileptic encephalopathy 79

Organism: Rattus norvegicus
Source: Alliance of Genome Resources disease annotations
Evidence codes: IEA electronic annotation

A developmental and epileptic encephalopathy characterized by onset in the first months of life of refractory seizures, severely impaired psychomotor development, hypomyelination, cerebral atrophy, and thinning of the corpus callosum that has material basis in heterozygous mutation in the GABRA5 gene on chromosome 15q12.

Associated genes (1):
- Gabra5 (gamma-aminobutyric acid type A receptor subunit alpha 5): implicated via orthology, IEA based on GABRA5 (Hsa)

Identifier: DOID:0112215
Synonyms: DEE79; early infantile epileptic encephalopathy 79; EIEE79; GABRA5-RELATED CONDITION
Parent terms: is a early infantile epileptic encephalopathy; is a autosomal dominant disease; is a developmental and epileptic encephalopathy
